Organism: Homo sapiens
Source: miEAA, miRTarBase mature

microRNAs (19):
- hsa-miR-1-3p
- hsa-miR-122-5p
- hsa-miR-128-3p
- hsa-miR-134-5p
- hsa-miR-193b-3p
- hsa-miR-27a-3p
- hsa-miR-27b-3p
- hsa-miR-3118
- hsa-miR-3136-5p
- hsa-miR-4284
- hsa-miR-4439
- hsa-miR-4513
- hsa-miR-513a-5p
- hsa-miR-570-3p
- hsa-miR-6511a-3p
- hsa-miR-6511b-3p
- hsa-miR-6855-3p
- hsa-miR-6857-3p
- hsa-miR-92b-3p

microRNA set: RBBP5
